# single-stranded DNA-dependent ATPase activity (GO:0043142)

Organism: Saccharomyces cerevisiae
Source: YeastEnrichr library GO Molecular Function 2018
Set type: genes annotated to a Gene Ontology molecular function

Genes (9):
- MCM6 (MCM DNA helicase complex subunit MCM6)
- MGS1 (ssDNA-dependent ATPase MGS1)
- MCM7 (DNA replication licensing factor MCM7)
- RAD6 (E2 ubiquitin-conjugating protein RAD6)
- RAD18 (E3 ubiquitin-protein ligase RAD18)
- MCM2 (MCM DNA helicase complex subunit MCM2)
- MCM4 (MCM DNA helicase complex subunit MCM4)
- MCM5 (MCM DNA helicase complex subunit MCM5)
- MCM3 (MCM DNA helicase complex subunit MCM3)
